Organism: Rattus norvegicus
Source: Rat Genome Database disease ontology annotations
Evidence codes: ISO sequence orthology

Genes annotated directly (56):
- Vps33b (VPS33B, late endosome and lysosome associated): ISO PMID:15052268
- Tpm3 (tropomyosin 3): ISO from ClinVar PMID:25741868
- Bltp1 (bridge-like lipid transfer protein family member 1): ISO from ClinVar PMID:25741868
- Ttn (titin): ISO from ClinVar
- Nalcn (sodium leak channel, non-selective): ISO from ClinVar PMID:25741868
- Dqx1 (DEAQ box RNA-dependent ATPase 1): ISO from ClinVar PMID:25741868
- Cntnap1 (contactin associated protein 1): ISO from ClinVar PMID:25741868
- Chd7 (chromodomain helicase DNA binding protein 7): ISO from ClinVar PMID:17684005
- Syne1 (spectrin repeat containing nuclear envelope protein 1): ISO PMID:19542096; ISO from ClinVar PMID:25741868
- Tnni2 (troponin I2, fast skeletal type): ISO PMID:12592607; ISO from ClinVar PMID:25741868
- Ergic1 (endoplasmic reticulum-golgi intermediate compartment 1): ISO from ClinVar PMID:25741868
- Spag16 (sperm associated antigen 16): ISO from ClinVar PMID:25741868
- Cacna1e (calcium voltage-gated channel subunit alpha1 E): ISO from ClinVar PMID:17660294
- Bicd2 (BICD cargo adaptor 2): ISO from ClinVar PMID:23664119
- Naga (alpha-N-acetylgalactosaminidase): ISO from ClinVar PMID:25741868
- Lgi4 (leucine-rich repeat LGI family, member 4): ISO from ClinVar PMID:25741868
- Zc4h2 (zinc finger C4H2-type containing): ISO from ClinVar PMID:25741868
- Col25a1 (collagen type XXV alpha 1 chain): ISO from ClinVar PMID:25741868
- Tmpo (thymopoietin): ISO from ClinVar PMID:25741868
- Klhl7 (kelch-like family member 7): ISO from ClinVar PMID:25741868
- Kcnk9 (potassium two pore domain channel subfamily K member 9): ISO from ClinVar
- Chrng (cholinergic receptor nicotinic gamma subunit): ISO from CTD PMID:16826520; ISO from ClinVar PMID:16826520
- Adgrg6 (adhesion G protein-coupled receptor G6): ISO from ClinVar PMID:26004201
- Ror2 (receptor tyrosine kinase-like orphan receptor 2): ISO from ClinVar PMID:25741868
- Atp2b3 (ATPase plasma membrane Ca2+ transporting 3): ISO from ClinVar PMID:25741868
- Ecel1 (endothelin converting enzyme-like 1): ISO from ClinVar PMID:24782201
- Nek9 (NIMA-related kinase 9): ISO from ClinVar PMID:25741868
- Magel2 (MAGE family member L2): ISO from ClinVar PMID:25473036
- Snap25 (synaptosome associated protein 25): ISO from ClinVar PMID:25741868
- Asah1 (N-acylsphingosine amidohydrolase 1): ISO from ClinVar PMID:25741868
- Tnnt3 (troponin T3, fast skeletal type): ISO PMID:12865991
- Myh3 (myosin heavy chain 3): ISO from ClinVar PMID:25741868
- Piezo2 (piezo-type mechanosensitive ion channel component 2): ISO from ClinVar PMID:24726473
- Tpm2 (tropomyosin 2): ISO from ClinVar PMID:17339586
- Ercc6 (ERCC excision repair 6, chromatin remodeling factor): ISO from CTD PMID:18628313
- Gcn1 (GCN1 activator of EIF2AK4): ISO from ClinVar PMID:25741868
- Unc50 (unc-50 inner nuclear membrane RNA binding protein): ISO from ClinVar PMID:25741868
- Kif1b (kinesin family member 1B): ISO from ClinVar PMID:25741868
- Sepsecs (Sep (O-phosphoserine) tRNA:Sec (selenocysteine) tRNA synthase): ISO from ClinVar PMID:25741868
- Cyp26b1 (cytochrome P450, family 26, subfamily b, polypeptide 1): ISO from ClinVar PMID:25741868
- Klhl40 (kelch-like family member 40): ISO from ClinVar PMID:23746549
- Magi3 (membrane associated guanylate kinase, WW and PDZ domain containing 3): ISO from ClinVar PMID:25741868
- Slc35a3 (solute carrier family 35 member A3): ISO from ClinVar PMID:25741868
- Clcn3 (Cl-/H+ antiporter 3): ISO from ClinVar PMID:25741868
- Gabrg2 (gamma-aminobutyric acid type A receptor subunit gamma 2): ISO from ClinVar PMID:11326275
- Trpv4 (transient receptor potential cation channel, subfamily V, member 4): ISO from ClinVar PMID:22675077
- Zeb2 (zinc finger E-box binding homeobox 2): ISO from ClinVar PMID:25741868
- Vps13d (vacuolar protein sorting 13 homolog D): ISO from ClinVar PMID:25741868
- Flnb (filamin B): ISO from ClinVar PMID:25741868
- Ryr1 (ryanodine receptor 1): ISO from ClinVar PMID:19454545
- Myh8 (myosin heavy chain 8): ISO PMID:15282353
- Acta1 (actin, alpha 1, skeletal muscle): ISO from ClinVar PMID:19562689
- Cep290 (centrosomal protein 290): ISO from ClinVar PMID:25741868
- Gldn (gliomedin): ISO from ClinVar PMID:25741868
- Prickle1 (prickle planar cell polarity protein 1): ISO from ClinVar PMID:25741868
- Dync1h1 (dynein cytoplasmic 1 heavy chain 1): ISO from ClinVar PMID:25741868

Further genes annotated to more specific terms (62):
Pnkp, Tor1a, Zbtb42, Pmp22, Adamts15, Chrnd, Ears2, Adss1, Dnm2, Myl11, Gfra4, Erbb3, Snapc4, Thoc2, Musk, Depdc5, Uba1, Myh13, Pik3ca, Lmna, Gpkow, Mybpc1, Fkbp10, Fbn1, Tubb2a,
Dcx, Scyl2, Kidins220, Cyfip1, Vipas39, Usp14, Ush2a, Pip5k1c, Dok7, Met, Rapsn, Plod2, Pi4ka, Chrna1, Dock7, Ercc2, Ppp3ca, Adcy6, Gle1, Chat, Aspm, Aldh5a1, Fbn2, Tubb3, Gbe1,
Dse, Smpd4, Slc45a2, Dst, Fbln1, Nup88, Agrn, Neb, Scn8a, Ash1l, Ascc1, Ercc1

Disease: arthrogryposis multiplex congenita
A nervous system disease that is characterized by development of multiple joint contractures affecting two or more areas of the body prior to birth.
Identifier: DOID:0080954
Synonyms: amyoplasia congenita; arthrogryposes; Arthrogryposis; arthrogryposis multiplex congenita (AMC); Congenital Arthromyodysplasia; congenital arthromyodysplasias
Parent terms: is a autosomal recessive disease; is a muscular disease; is a physical disorder; is a arthropathy; is a Musculoskeletal Abnormalities
Child terms with annotated genes: distal arthrogryposis (31); ARC syndrome (3); Bruck syndrome (2); lethal congenital contracture syndrome (12); hereditary neuropathy with liability to pressure palsies (2); arthrogryposis multiplex congenita-6 (1); Ehlers-Danlos syndrome musculocontractural type 2 (1); cerebrooculofacioskeletal syndrome 2 (1); cerebrooculofacioskeletal syndrome 4 (1); arthrogryposis multiplex congenita-1 (1); arthrogryposis multiplex congenita-3 (1); arthrogryposis multiplex congenita-4 (2); arthrogryposis multiplex congenita-5 (1); neurogenic-type arthrogryposis multiplex congenita-2 (2); fetal akinesia deformation sequence syndrome (29); X-linked Microhydranencephaly (1); Jequier Kozlowski Skeletal Dysplasia (1); neurodevelopmental disorder with microcephaly, arthrogryposis, and structural brain anomalies (6); Arthrogryposis, Cleft Palate, Craniosynostosis, and Impaired Intellectual Development (1); Congenital Arthrogryposis with Anterior Horn Cell Disease (1); Multiple Pterygium Syndrome, Lethal Type (3); Ventriculomegaly and Arthrogryposis (1); ARTHROGRYPOSIS, PERTHES DISEASE, AND UPWARD GAZE PALSY (1); Arthrogryposis, Impaired Intellectual Development, and Seizures (7); POLYMICROGYRIA, PERISYLVIAN, WITH CEREBELLAR HYPOPLASIA AND ARTHROGRYPOSIS (1); arthrogryposis multiplex congenita-7, X-linked (1)
